Organism: Homo sapiens
Source: Enrichr library TRANSFAC and JASPAR PWMs
Set type: genes with a predicted binding motif of a transcription factor near the promoter
Resource: http://jaspar.genereg.net/html/DOWNLOAD/

Genes (45):
ACO1, ARHGAP21, C10orf62, C1orf94, CAMK1D, CANT1, CIART, CLCF1, CLDN15, CORO6, CSMD2, CTAG1A, CTAG1B, CTBP2, CTNND2, DLGAP2, GDF6, GGA1, GSDMD, HOXB7, HSD11B2, HTT, IGIP, IMPDH1, KIF26B,
KLHL40, LIG4, MAPKAPK3, MGAT4B, MYC, NAT1, NPR3, POU3F4, PTGIS, RCSD1, RIMS2, RPRML, RRM1, SFXN3, SH2D3C, TENT2, TGDS, WWP2, ZG16B, ZNF200

Gene set: NME2 (human)
